GO term: gastric inhibitory peptide receptor activity
Species: Xenopus tropicalis
Database: Gene Ontology annotations
Description: Combining with gastric inhibitory peptide (GIP) and transmitting the signal across the membrane to activate an associated G-protein.
Identifier: GO:0016519
Synonyms: GIP receptor activity; glucose-dependent insulinotropic polypeptide receptor activity
Parent terms: is a G protein-coupled receptor activity
Aspect: molecular function
Evidence codes: IBA biological aspect of ancestor; IEA electronic annotation

Genes annotated directly (2):
- LOC100487239 (glucagon receptor): enables, IEA
- gipr (gastric inhibitory polypeptide receptor): enables, IEA; IBA
